# septin

Organism: Homo sapiens
Source: Harmonizome dataset GeneRIF Biological Term Annotations
Set type: biological term
Association: gene-biological term associations from literature-supported statements describing functions of genes
Measurement: association by literature curation

Genes (11):
SEPTIN10 SEPTIN6 SEPTIN8 SEPTIN7 HNRNPA1 SEPTIN9 SEPTIN5 SEPTIN4 SEPTIN2 SEPTIN11 HIF1A
